Organism: Homo sapiens
Source: KEA3, GTEx.coexp library
Content: genes co-expressed with the kinase across GTEx samples

Co-expressed genes (300):
ABHD1, ACR, ACRBP, ACTRT3, ADAD1, ADAM29, ADAM30, AGBL3, AGBL5, AKR1E2, ARIH1, ART5, ASZ1, ATG9A, ATP1A4, ATP23, ATP6V1E2, ATP8B5P, ATRIP, AUNIP, AURKC, BAG5, BAG6, BOD1L2, BOLL,
BRAP, BRDT, BUD23, C11orf65, C16orf95, C1orf56, C2orf42, C5orf47, C5orf58, C9orf43, CATSPER3, CATSPERE, CATSPERT, CCDC126, CCDC158, CCDC172, CCDC197, CCDC62, CCDC63, CCDC7, CCDC87, CCDC91, CCT2, CCT6B, CDKL3,
CDKN3, CENPU, CEP350, CEP63, CEP76, CEP85L, CIMAP1D, CMTM2, CNOT10, COA8, COIL, COX8C, CPSF3, CUL1, CUL3, DAZL, DBF4, DCAF1, DCAF4L1, DCAF4L2, DCAF5, DCUN1D1, DDX20, DDX4, DHX57,
DMRTB1, DMRTC2, DNAH8, DNAJC21, DPEP3, DRG1, DSCR8, EID3, EIF4ENIF1, EIF4G3, ERCC4, ESCO1, EXD1, FAF1, FAM181A-AS1, FAM186B, FAM209A, FAM209B, FAM220A, FAM222B, FBXO25, FBXW5, FIP1L1, FKBP6, GID4,
GIGYF2, GKAP1, GLE1, GLRX2, GMPS, GPANK1, GTF2A2, GTSF1, H3-5, HARBI1, HCFC2, HDGFL1, HENMT1, HOMEZ, HORMAD1, HORMAD2, HSF2BP, HSF5, HSPA1L, IHO1, IK, INCA1, IPO5, IQUB, ISG20L2,
KAT7, KATNA1, KDM1A, KDM4D, KDM5B, KIAA0586, KIF24, KIF27, KIF2C, KLHL10, KLHL11, KRABD1, KRT18P55, LCA5L, LEF1-AS1, LINC01206, LINC02901, LRR1, LRRIQ3, LYAR, MAEL, MED26, MEIOB, MEIOC, METTL22,
MEX3B, MEX3C, MFF, MISFA, MKRN2, MRGBP, MROH2B, MROH8, MTNAP1, MTPAP, NAA11, NBR1, NDUFAF7, NDUFV2-AS1, NFATC3, NGLY1, NKAPL, NRDC, NUP155, NUP210L, NUP214, NUP88, NUP98, ODF2, OSER1,
PABPC3, PAPOLB, PCM1, PFN4, PHF20, PHF7, PIAS2, PIPSL, PIWIL2, PKD2L2, PKDREJ, PLAAT1, POLR2D, PPM1G, PPM1J, PPP3CC, PRKAR2A-AS1, PSMA6, PSMA8, PSME4, PSMF1, PSMG1, R3HCC1L, RAD17, RAD9B,
RAE1, RBM44, RBM46, RBMXL2, RNF138, RNF139, RNF17, RNF19B, RNF32, RNF38, RNFT1, ROPN1L, RPGRIP1, RPL39L, RPP38, RUVBL2, SAC3D1, SAP130, SAYSD1, SBNO1, SENP1, SETD9, SFMBT1, SHCBP1L, SIRPD,
SLC25A31, SLC35E4, SLC6A16, SLC9B1, SLCO6A1, SMC1B, SOX30, SPACA1, SPATA22, SPATA24, SPDYA, SPESP1, SPMIP4, SPRTN, ST7L, STAG3, STK11, STK31, SUV39H2, SWT1, SYCE2, SYCP3, TAF5, TBL2, TBP,
TERB1, TESMIN, TEX12, TEX14, TEX30, TEX56P, TFDP2, THUMPD3, TKTL2, TLE4, TMEM202-AS1, TPD52L3, TRAPPC8, TRIP12, TRMT1L, TSSK4, TTLL5, TUBG1, UBBP4, UBE2D2, UIMC1, USP25, USP32, USP37, USP42,
VCF1, VRK3, WAPL, WDR53, WDR62, WDR87, XRRA1, YBEY, YBX1, YBX2, YPEL1, ZBTB20, ZCWPW1, ZFAND3, ZFAND4, ZFP91, ZNF473, ZNF541, ZNF574, ZNF628, ZNF646, ZNF766, ZNF829, ZPBP, ZPBP2

Kinase: TLK2 (tousled like kinase 2)
